positive regulation of SREBP signaling pathway
Arabidopsis thaliana, Gene Ontology annotations

Any process that activates or increases the frequency, rate or extent of the SREBP signaling pathway.

Identifier: GO:2000640
Synonyms: positive regulation of SREBP-mediated signaling pathway; positive regulation of SREBP-mediated signalling pathway
Parent terms: is a positive regulation of intracellular signal transduction; is a regulation of SREBP signaling pathway
Regulates: positively regulates SREBP signaling pathway
Aspect: biological process
Evidence codes: IEA electronic annotation

Genes annotated directly (1):
- AT3G59390 (glycosyltransferase family protein): involved in, IEA
